positive regulation of cytoplasmic mRNA processing body assembly
Homo sapiens, miEAA, miRPathDB GO Biological process mature

microRNAs (1):
hsa-miR-23a-3p
